# HLA-DMB

Organism: Homo sapiens
Source: Harmonizome dataset Pathway Commons Protein-Protein Interactions
Set type: interacting protein
Association: protein-protein associations from low-throughput or high-throughput protein-protein interaction data
Measurement: association by data aggregation

major histocompatibility complex, class II, DM beta. HLA-DMB belongs to the HLA class II beta chain paralogues. This class II molecule is a heterodimer consisting of an alpha (DMA) and a beta (DMB) chain, both anchored in the membrane. It is located in intracellular vesicles. DM plays a central role in the peptide loading of MHC class II molecules by helping to release the CLIP (class II-associated invariant chain peptide) molecule from the peptide binding site. Class II molecules are expressed in antigen presenting cells (APC: B lymphocytes, dendritic cells, macrophages). The beta chain is approximately 26-28 kDa and its gene contains 6 exons. Exon one encodes the leader peptide, exons 2 and 3 encode the two extracellular domains, exon 4 encodes the transmembrane domain and exon 5 encodes the cytoplasmic tail. [provided by RefSeq, Jul 2008] (NCBI Entrez Gene Database, 3109)

Genes (13):
- CD63 (CD63 molecule)
- CD74 (CD74 molecule)
- CD82 (CD82 molecule)
- CUL3 (cullin 3)
- DPM2 (dolichyl-phosphate mannosyltransferase subunit 2, regulatory)
- HLA-DMA (major histocompatibility complex, class II, DM alpha)
- HLA-DOA (major histocompatibility complex, class II, DO alpha)
- HLA-DOB (major histocompatibility complex, class II, DO beta)
- HLA-DRA (major histocompatibility complex, class II, DR alpha)
- HLA-DRB1 (major histocompatibility complex, class II, DR beta 1)
- MBP (myelin basic protein)
- MDM2 (MDM2 proto-oncogene)
- TEAD1 (TEA domain transcription factor 1)

Link: http://www.ncbi.nlm.nih.gov/gene/3109
